Disease: parasitic helminthiasis infectious disease
Species: Drosophila melanogaster
Database: Alliance of Genome Resources disease annotations
Description: A parasitic infectious disease that occurs when part of the body is infested with parasitic worms such as cestodes, nematodes and trematodes.
Identifier: DOID:883
Synonyms: helminthiases; helminthiasis; helminth infection; helminthosis; nematomorpha infection; nematomorpha infections
Parent terms: is a parasitic infectious disease
Child terms with annotated genes: hymenolepiasis (4); trichostrongyloidiasis (1); echinococcosis (3); Nematode Infections (2); Trematode Infections (8); Cestode Infections (4)
Evidence codes: IEA electronic annotation

Associated genes (3):
- Hml (Hemolectin): marker via orthology, IEA based on Muc2 (Rno); IEA based on Muc5ac (Rno)
- spo (spook): marker via orthology, IEA based on Cyp1a1 (Rno)
- spok (spookier): marker via orthology, IEA based on Cyp1a1 (Rno)

Further genes annotated to more specific terms (14):
- Arp3 (Actin-related protein 3)
- CG43366 (uncharacterized protein)
- CtsB (Cathepsin B)
- FoxP (Forkhead box P)
- Gdh (Glutamate dehydrogenase)
- hh (hedgehog)
- l(1)10Bb (lethal (1) 10Bb)
- Spn85F (Serpin 85F)
- Stat92E (Signal-transducer and activator of transcription protein at 92E)
- Tehao (tehao)
- Tl (Toll)
- Toll-9 (Toll-9)
- Tollo (tollo)
- VGlut (Vesicular glutamate transporter)
